Organism: Homo sapiens
Source: Harmonizome dataset GO Biological Process Annotations 2025
Set type: biological process
Association: gene-biological process associations from curated gene annotations
Measurement: association by literature curation

Genes (8):
TGM2 CCL2 C4B C3 C4A CD300LF HMGB1 HNRNPC

Gene set: regulation of apoptotic cell clearance
Any process that modulates the frequency, rate or extent of apoptotic cell clearance. (Gene Ontology, GO_2000425)
Link: http://amigo.geneontology.org/amigo/term/GO:2000425
